Relations of Homo sapiens POM121L1P in curated interaction databases, through Pathway Commons

POM121L1P interacts with MAN2B2 (BioGRID) [PMID 33961781]; RNPEPL1 (BioGRID) [PMID 33961781]; SPTBN4 (BioGRID) [PMID 33961781]; TRAF1 (IntAct) [PMID 25416956]; TRIP6 (IntAct) [PMID 25416956].